Organism: Homo sapiens
Source: Enrichr library lncHUB lncRNA Co-Expression
Set type: genes whose expression correlates most with the named gene across public RNA-seq samples
Resource: https://amp.pharm.mssm.edu/lnchub/

Genes (100):
ABCC8, ADGRF2P, AGPAT4, AIRE, ANGPTL2, BACH2, C10orf105, CALML5, CCDC28B, CCKBR, CCN4, CD72, CD79B, CD83, CD8B2, CER1, CFC1, CFC1B, CLEC4E, COL16A1, COMMD1, CRYBA2, DEFB124, DENND2A, DNAJC5B,
DRC9, DYNLT5, ECM2, EOMES, ERO1B, FCER2, FEZF2, FFAR1, FMNL3, FNDC7, FSHR, GNA12, GPR119, GPR142, GPR148, GPR179, GRAP, HECA, HMHB1, IBA57, ICOSLG, IL17REL, IL4, KCNA5, KCNG2,
KCNJ6, KCNK16, KEL, LEFTY2, LTF, MAFB, MAP1LC3C, MMP2, MOB3C, MPP1, NECAP2, NFE4, NLRP11, OC90, OLFML2B, OR2T4, OR56A1, OR56A3, P4HA3, PAX6, PLAGL1, PLSCR2, POSTN, PPM1N, PRRX1,
PTPRCAP, RAB32, RELB, RGS9, S1PR2, SEPTIN14, SH3PXD2B, SLC2A3, SLC35F4, SLC35G5, SLC9A9, SOX14, SPANXN1, SPANXN2, SPATC1, SPMIP7, SSTR3, STAG3, TLR10, TNFRSF17, TNFRSF9, TRIM42, TTR, TXLNB, ZC2HC1B

Gene set: KCNJ6-AS1
